Glucocorticoid-remediable aldosteronism
Homo sapiens, DisGeNET, all sources

UMLS: C1260386
Class: Disease or Syndrome

Score 0.3 or more (2):
CYP11B1 CYP11B2

Score 0.1 to 0.3 (1):
GML

Score below 0.1, mostly text-mined (27):
POMC, REN, AGT, CAT, DECR1, NR3C2, NFE2L2, CBR1, CYP2B6, DNASE1, ENPEP, GABPA, GPX1, GSTP1, IL1A, KCNJ5, LPA, NOS2, SKIL, TNF, AKR1A1, SBNO2, ISYNA1, SBNO1, SLCO6A1,
TMEM201, GSTK1
